Human T-cell leukemia virus type I: curated Gene Ontology annotations
Source: UniProt-GOA
Evidence codes: IPI physical interaction

protein binding (molecular function, GO:0005515)
- HBZ (BZIP factor): enables, IPI with UniProtKB:P02794 PMID:22458338; enables, IPI with UniProtKB:Q9UH92 PMID:22458338
